# regulation of protein K48-linked deubiquitination

Organism: Canis lupus familiaris
Source: Gene Ontology annotations
Aspect: biological process
Evidence codes: IEA electronic annotation

Any process that modulates the frequency, rate or extent of protein K48-linked deubiquitination.

Genes annotated directly (1):
- OTUD4 (OTU deubiquitinase 4): involved in, IEA

Further genes annotated to more specific terms (1):
UBXN1

Identifier: GO:1903093
Parent terms: is a regulation of protein deubiquitination
Regulates: regulates protein K48-linked deubiquitination
Child terms with annotated genes: negative regulation of protein K48-linked deubiquitination (1)
